Compound: Fenofibric acid
Species: Homo sapiens
Database: DSigDB
Evidence: approved drug, ChEMBL activity

Targets (3):
- PPARA (peroxisome proliferator activated receptor alpha)
- PPARD (peroxisome proliferator activated receptor delta)
- PPARG (peroxisome proliferator activated receptor gamma)
